combined oxidative phosphorylation deficiency 44
Xenopus tropicalis, Alliance of Genome Resources disease annotations

A combined oxidative phosphorylation deficiency that has material basis in homozygous or compound heterozygous mutation in the FASTKD2 gene on chromosome 2q33.

Identifier: DOID:0070424
Synonyms: COXPD44; FASTKD2-related condition
Parent terms: is a autosomal recessive disease; is a combined oxidative phosphorylation deficiency
Evidence codes: IEA electronic annotation

Associated genes (1):
- fastkd2 (FAST kinase domains 2): implicated via orthology, IEA based on FASTKD2 (Hsa)
